Gene list: GOMF_ALANINE_SODIUM_SYMPORTER_ACTIVITY
Species: Mus musculus
Database: MSigDB 2026.2.Mm, GO molecular function
Description: alanine:sodium symporter activity
Exact source: GO:0015655

Members (7):
- Slc38a1 (solute carrier family 38, member 1)
- Slc38a2 (solute carrier family 38, member 2)
- Slc38a4 (solute carrier family 38, member 4)
- Slc38a7 (solute carrier family 38, member 7)
- Slc6a15 (solute carrier family 6 (neurotransmitter transporter), member 15)
- Slc6a17 (solute carrier family 6 (neurotransmitter transporter), member 17)
- Slc6a19 (solute carrier family 6 (neurotransmitter transporter), member 19)
